Gene set: cabg
Species: Homo sapiens
Database: Harmonizome dataset GeneRIF Biological Term Annotations
Description: Surgical therapy of ischemic coronary artery disease achieved by grafting a section of saphenous vein, internal mammary artery, or other substitute between the aorta and the obstructed coronary artery distal to the obstructive lesion. (Experimental Factor Ontology, EFO_0003776)
Set type: biological term
Association: gene-biological term associations from literature-supported statements describing functions of genes
Measurement: association by literature curation

Genes (19):
VWF ACE NPPB CETP MMP9 SELE CRP APOE F2 IL6 KRT8 ADAMTS13 SLC6A4 SERPINA3 MMP2 F13A1 RAC1 TNNI3 F5
